CEBPD (Homo sapiens): relations recorded in curated interaction databases

CEBPD interacts with ADIPOQ (BIND) [PMID 15588942]; ARPC4 (BIND) [PMID 15588942]; ATF4 (BIND/IntAct/BioGRID) [PMID 12805554, 20102225, 29601799]; ATF5 (BIND) [PMID 12805554]; ATF6 (BioGRID) [PMID 29601799]; BASP1 (IntAct/BioGRID) [PMID 30833792]; BATF (BIND/IntAct) [PMID 12805554, 20102225]; BATF3 (BIND/IntAct) [PMID 12805554, 20102225]; CCDC14 (BIND) [PMID 15588942]; CCDC85B (IntAct/BioGRID) [PMID 30833792]; CDC37 (IntAct/BioGRID) [PMID 30833792]; CEBPA (BIND/IntAct/HPRD) [PMID 1840554, 12805554, 20102225]; CEBPB (BIND/IntAct/BioGRID/HPRD) [PMID 1840554, 12805554, 20102225]; CEBPE (BIND/HPRD) [PMID 12805554, 15588942]; CEBPG (BIND/IntAct/HPRD) [PMID 12177065, 12805554, 20102225]; CIC (BioGRID) [PMID 29844126]; CLASP2 (BIND) [PMID 15588942]; CREBBP (BioGRID/HPRD) [PMID 12857754]; CTDSPL (BIND) [PMID 15588942]; DDIT3 (BIND/IntAct) [PMID 12805554, 20102225]; DRG1 (BioGRID) [PMID 35831314]; E2F1 (BIND/BioGRID) [PMID 15674331]; EEF1B2 (IntAct/BioGRID) [PMID 30833792]; EEF1D (IntAct/BioGRID) [PMID 30833792]; EP300 (BioGRID/HPRD) [PMID 16397300].
CEBPD interacts with EPHA3 (BIND) [PMID 15588942]; FANCD2 (IntAct/DIP/BioGRID) [PMID 20805509]; FBXW7 (BioGRID) [PMID 23575666]; FHIT (BIND) [PMID 15588942]; GAP43 (BIND) [PMID 15588942]; GSK3B (BioGRID) [PMID 23575666]; H4C1 (BioGRID) [PMID 30804502]; H4C11 (BioGRID) [PMID 30804502]; H4C12 (BioGRID) [PMID 30804502]; H4C13 (BioGRID) [PMID 30804502]; H4C14 (BioGRID) [PMID 30804502]; H4C15 (BioGRID) [PMID 30804502]; H4C16 (BioGRID) [PMID 30804502]; H4C2 (BioGRID) [PMID 30804502]; H4C3 (BioGRID) [PMID 30804502]; H4C4 (BioGRID) [PMID 30804502]; H4C5 (BioGRID) [PMID 30804502]; H4C6 (BioGRID) [PMID 30804502]; H4C8 (BioGRID) [PMID 30804502]; H4C9 (BioGRID) [PMID 30804502]; HDAC1 (BioGRID) [PMID 17910034, 18619497]; HDAC3 (BioGRID) [PMID 17910034, 18619497]; HDAC4 (BioGRID) [PMID 17910034]; HESX1 (BIND) [PMID 15588942]; IDH2 (IntAct/BioGRID) [PMID 30833792].
CEBPD interacts with IPO4 (IntAct/DIP/BioGRID) [PMID 20805509]; KCNAB1 (BIND) [PMID 15588942]; KDM5C (BioGRID) [PMID 35831314]; LTF (BIND) [PMID 15588942]; MANF (BIND) [PMID 15588942]; MAPKAPK3 (BIND) [PMID 15588942]; MED20 (BioGRID) [PMID 34233190]; MKRN2 (BIND) [PMID 15588942]; MLH1 (BIND) [PMID 15588942]; MME (BIND) [PMID 15588942]; MTHFD1L (IntAct/BioGRID) [PMID 30833792]; MYL3 (IntAct) [PMID 30833792]; MYOF (IntAct/BioGRID) [PMID 30833792]; NOL7 (BioGRID) [PMID 35831314]; NOLC1 (IntAct/BioGRID) [PMID 30833792]; PIAS4 (BioGRID) [PMID 18477566]; POPDC2 (BIND) [PMID 15588942]; POU1F1 (BioGRID) [PMID 21980073]; PTPRG (BIND) [PMID 15588942]; PXK (BIND) [PMID 15588942]; RARB (BIND) [PMID 15588942]; RB1 (BIND/BioGRID/HPRD) [PMID 8946919, 15674331]; RBMS3 (BIND) [PMID 15588942]; RBSN (BIND) [PMID 15588942]; RELA (BioGRID/HPRD) [PMID 9570146].
CEBPD interacts with RIGI (BioGRID) [PMID 32513696]; RNF213 (BioGRID) [PMID 30833792]; RPL23A (BIND) [PMID 15588942]; SCHIP1 (BIND) [PMID 15588942]; SHQ1 (BIND) [PMID 15588942]; SIAH2 (BioGRID) [PMID 22037769]; SMAD3 (BioGRID) [PMID 12524424]; SMAD4 (BioGRID) [PMID 12524424]; SNAP23 (IntAct/BioGRID) [PMID 30833792]; SOX2 (BioGRID) [PMID 29601799]; SPAG5 (IntAct/DIP/BioGRID) [PMID 20805509]; SPI1 (DIP/HPRD) [PMID 7594592]; SSR3 (BIND) [PMID 15588942]; TADA3 (BIND) [PMID 15588942]; TBC1D9B (BioGRID) [PMID 35831314]; TGFBR2 (BIND) [PMID 15588942]; TM4SF4 (BIND) [PMID 15588942]; TOPBP1 (BIND) [PMID 15588942]; TREX1 (BIND) [PMID 15588942]; TRIB1 (BioGRID) [PMID 30254053]; TRIM26 (IntAct/DIP/BioGRID) [PMID 20805509]; UBC (BioGRID) [PMID 23575666]; UBE2I (BioGRID) [PMID 16397300]; UBR5 (IntAct/DIP/BioGRID) [PMID 20805509]; VHL (BIND) [PMID 15588942].
CEBPD interacts with XBP1 (BioGRID) [PMID 29601799]; XPO1 (IntAct/DIP/BioGRID) [PMID 20805509].
CEBPD is in a complex with ATF4 (IntAct) [PMID 14681455, 20102225, 23661758, 28186491, 28566324]; BATF (IntAct) [PMID 14681455, 20102225, 23661758, 28186491]; BATF3 (IntAct) [PMID 14681455, 20102225, 23661758, 28186491].